Transcription factor: daf-12 (Nuclear hormone receptor HR3;Nuclear hormone receptor family member daf-12)
Species: Caenorhabditis elegans
Database: TransmiR v3, literature

Regulated microRNAs, direction not stated (3):
- cel-mir-241: PMID 19342589
- cel-mir-48: PMID 25816370
- cel-mir-84: PMID 19342589
